Organism: Homo sapiens
Source: DisGeNET, all sources
Class: Disease or Syndrome

Score 0.3 or more (1):
KCNQ1

Score 0.1 to 0.3 (5):
- KCNH2 (potassium voltage-gated channel subfamily H member 2)
- CALM2 (calmodulin 2)
- DSP (desmoplakin)
- EIF2AK3 (eukaryotic translation initiation factor 2 alpha kinase 3)
- KCNQ1-AS1 (KCNQ1 antisense RNA 1)

Score below 0.1, mostly text-mined (14):
- KCNE1 (potassium voltage-gated channel subfamily E regulatory subunit 1)
- SCN5A (sodium voltage-gated channel alpha subunit 5)
- KCNA5 (potassium voltage-gated channel subfamily A member 5)
- POLR3A (RNA polymerase III subunit A)
- KCNA4 (potassium voltage-gated channel subfamily A member 4)
- KCNK3 (potassium two pore domain channel subfamily K member 3)
- RWS (Ragweed sensitivity)
- KCNE2 (potassium voltage-gated channel subfamily E regulatory subunit 2)
- CD59 (CD59 molecule (CD59 blood group))
- LMNA (lamin A/C)
- SCD (stearoyl-CoA desaturase)
- KCNQ4 (potassium voltage-gated channel subfamily Q member 4)
- NOS1AP (nitric oxide synthase 1 adaptor protein)
- IER3IP1 (immediate early response 3 interacting protein 1)

Disease: Long QT Syndrome 1
UMLS: C4551647
